# FliA iModulon

Organism: Escherichia coli K-12 MG1655
Source: iModulonDB, dataset precise278
Method: independent component analysis of an RNA expression compendium
Expression variance explained: 0.00%

Member genes:
- modA (b0763): molybdate ABC transporter periplasmic binding protein [Inorganic ion transport and metabolism]
- modB (b0764): molybdate ABC transporter membrane subunit [Inorganic ion transport and metabolism]
- flgN (b1070): flagellar biosynthesis protein FlgN [Cell motility]
- flgM (b1071): anti-sigma factor for FliA (sigma(28)) [Cell motility]
- flgK (b1082): flagellar hook-filament junction protein 1 [Cell motility]
- flgL (b1083): flagellar hook-filament junction protein 2 [Cell motility]
- ycgR (b1194): flagellar brake protein YcgR [Cell wall/membrane/envelope biogenesis]
- trg (b1421): methyl-accepting chemotaxis protein Trg [Cell motility]
- flxA (b1566): Qin prophage; protein FlxA
- ves (b1742): HutD family protein Ves [Function unknown]
- ynjH (b1760): DUF1496 domain-containing protein YnjH [Function unknown]
- cheZ (b1881): chemotaxis protein CheZ [Translation, ribosomal structure and biogenesis]
- cheY (b1882): chemotaxis protein CheY [Transcription]
- cheB (b1883): protein-glutamate methylesterase/protein glutamine deamidase [Cell motility]
- cheR (b1884): chemotaxis protein methyltransferase [Translation, ribosomal structure and biogenesis]
- tap (b1885): methyl-accepting chemotaxis protein Tap [Cell motility]
- tar (b1886): methyl-accepting chemotaxis protein Tar [Cell motility]
- cheW (b1887): chemotaxis protein CheW [Cell motility]
- cheA (b1888): chemotaxis protein CheA [Cell motility]
- motB (b1889): motility protein B [Cell motility]
- motA (b1890): motility protein A [Cell motility]
- fliC (b1923): flagellar filament structural protein [Cell motility]
- fliD (b1924): flagellar filament capping protein [Cell motility]
- fliS (b1925): flagellar biosynthesis protein FliS [Cell motility]
- fliT (b1926): flagellar biosynthesis protein FliT [Transcription]
- aer (b3072): aerotaxis sensor receptor, flavoprotein [Signal transduction mechanisms]
- pdeH (b3525): c-di-GMP phosphodiesterase PdeH [Signal transduction mechanisms]
- uhpT (b3666): hexose-6-phosphate:phosphate antiporter [Inorganic ion transport and metabolism]
- yjcZ (b4110): uncharacterized protein YjcZ [Function unknown]
- tsr (b4355): methyl-accepting chemotaxis protein Tsr [Cell motility]

Regulator: FliA
Function: Chemotaxis
Category: Structural Components
Overlap with the known regulon: precision 97%, recall 45%
